SIAH3
Homo sapiens, miEAA, miRTarBase mature

microRNAs (20):
- hsa-miR-1200
- hsa-miR-1253
- hsa-miR-212-5p
- hsa-miR-3189-3p
- hsa-miR-3667-3p
- hsa-miR-3670
- hsa-miR-4324
- hsa-miR-4428
- hsa-miR-4434
- hsa-miR-4516
- hsa-miR-4668-5p
- hsa-miR-4757-5p
- hsa-miR-502-5p
- hsa-miR-5193
- hsa-miR-544b
- hsa-miR-5703
- hsa-miR-6507-5p
- hsa-miR-6734-3p
- hsa-miR-6744-3p
- hsa-miR-6878-3p
